GO term: regulation of cell communication by electrical coupling involved in cardiac conduction
Species: Bos taurus
Database: Gene Ontology annotations
Description: Any process that modulates the frequency, rate or extent of cell communication by electrical coupling involved in cardiac conduction.
Identifier: GO:1901844
Parent terms: is a regulation of cell communication by electrical coupling
Regulates: regulates cell communication by electrical coupling involved in cardiac conduction
Aspect: biological process
Evidence codes: IEA electronic annotation

Genes annotated directly (1):
- CALM2 (calmodulin 2): involved in, IEA
